Organism: Homo sapiens
Source: Harmonizome dataset PFOCR Pathway Figure Associations 2024
Set type: pathway
Association: protein-pathway associations extracted from figures in published literature
Measurement: association by literature curation

Genes (9):
ATR, BCL6, BPI, CD40, CDKN1A, CHEK1, IRF4, PRDM1, TP53

Set: PMC2748726__F1
Therapeutic targeting of the BCL6 oncogene for diffuse large B-cell lymphomas (Pathway Figure Optical Character Recognition, )
Study: PMC2748726
Link: https://pfocr.wikipathways.org/figures/PMC2748726__F1.html
